# negative regulation of MAPK cascade

Organism: Dictyostelium discoideum
Source: Gene Ontology annotations
Aspect: biological process
Evidence codes: IBA biological aspect of ancestor

Any process that stops, prevents, or reduces the frequency, rate or extent of signal transduction mediated by the MAPKKK cascade.

Genes annotated directly: involved in, IBA (11):
mpl2, DDB_G0271860, DDB_G0285449, mpl3, mpl1, DDB_G0270176, DDB_G0284243, DDB_G0273199, DDB_G0273729, DDB_G0271350, DDB_G0292880

Further genes annotated to more specific terms (1):
- DDB_G0277071 (hypothetical protein)

Identifier: GO:0043409
Synonyms: down regulation of MAPK cascade; down regulation of MAPKKK cascade; down-regulation of MAPK cascade; down-regulation of MAPKKK cascade; downregulation of MAPK cascade; downregulation of MAPKKK cascade
Parent terms: is a regulation of MAPK cascade; is a negative regulation of intracellular signal transduction
Regulates: negatively regulates MAPK cascade
Child terms with annotated genes: negative regulation of ERK1 and ERK2 cascade (2)
